Trachea-mast cell
Homo sapiens, Harmonizome dataset Tabula Sapiens Gene-Cell Associations

mast cell from trachea associated with CL_0000097 (Tabula Sapiens)

Set type: cell type
Association: gene-cell type associations by differential expression of gene across cell types
Measurement: gene expression by RNA-seq

Genes (100):
- IL5 (interleukin 5)
- TPSAB1 (tryptase alpha/beta 1)
- IL13 (interleukin 13)
- TPSD1 (tryptase delta 1)
- SLC18A2 (solute carrier family 18 member A2)
- NTRK1 (neurotrophic receptor tyrosine kinase 1)
- HPGDS (hematopoietic prostaglandin D synthase)
- SIGLEC6 (sialic acid binding Ig like lectin 6)
- UTS2 (urotensin 2)
- KIT (KIT proto-oncogene, receptor tyrosine kinase)
- LTC4S (leukotriene C4 synthase)
- ENTHD1 (ENTH domain containing 1)
- CDK15 (cyclin dependent kinase 15)
- GCSAML (germinal center associated signaling and motility like)
- GCNT7 (glucosaminyl (N-acetyl) transferase family member 7)
- GATA2 (GATA binding protein 2)
- VWA5A (von Willebrand factor A domain containing 5A)
- PROX2 (prospero homeobox 2)
- CTSG (cathepsin G)
- PTGS1 (prostaglandin-endoperoxide synthase 1)
- GALC (galactosylceramidase)
- ACSL4 (acyl-CoA synthetase long chain family member 4)
- TMEM233 (transmembrane protein 233)
- RAB44 (RAB44, member RAS oncogene family)
- RAB33A (RAB33A, member RAS oncogene family)
- FFAR3 (free fatty acid receptor 3)
- AREG (amphiregulin)
- ARHGEF6 (Rac/Cdc42 guanine nucleotide exchange factor 6)
- TNFRSF9 (TNF receptor superfamily member 9)
- ADAMTS14 (ADAM metallopeptidase with thrombospondin type 1 motif 14)
- SLC24A3 (solute carrier family 24 member 3)
- SLC45A3 (solute carrier family 45 member 3)
- GRAP2 (GRB2 related adaptor protein 2)
- ATP6V0A2 (ATPase H+ transporting V0 subunit a2)
- CFAP54 (cilia and flagella associated protein 54)
- SEMA7A (semaphorin 7A (JohnMiltonHagen blood group))
- ABCC4 (ATP binding cassette subfamily C member 4 (PEL blood group))
- IL33R (interleukin 33 receptor)
- SVOPL (SVOP like)
- ADGRE2 (adhesion G protein-coupled receptor E2)
- SLC12A8 (solute carrier family 12 member 8)
- CD274 (CD274 molecule)
- MAOB (monoamine oxidase B)
- ASIC3 (acid sensing ion channel subunit 3)
- P2RX1 (purinergic receptor P2X 1)
- RSAD2 (radical S-adenosyl methionine domain containing 2)
- GPR35 (G protein-coupled receptor 35)
- SAMSN1 (SAM domain, SH3 domain and nuclear localization signals 1)
- HPGD (15-hydroxyprostaglandin dehydrogenase)
- P2RY14 (purinergic receptor P2Y14)
- GFRA3 (GDNF family receptor alpha 3)
- ASIC4 (acid sensing ion channel subunit family member 4)
- ALOX5 (arachidonate 5-lipoxygenase)
- SMYD3 (SET and MYND domain containing 3)
- HS6ST1 (heparan sulfate 6-O-sulfotransferase 1)
- LIF (LIF interleukin 6 family cytokine)
- CADPS (calcium dependent secretion activator)
- PIK3R6 (phosphoinositide-3-kinase regulatory subunit 6)
- TESPA1 (thymocyte expressed, positive selection associated 1)
- BIRC3 (baculoviral IAP repeat containing 3)
- CD38 (CD38 molecule)
- KLRG1 (killer cell lectin like receptor G1)
- KCNH2 (potassium voltage-gated channel subfamily H member 2)
- ADAM12 (ADAM metallopeptidase domain 12)
- GATA1 (GATA binding protein 1)
- TAL1 (TAL bHLH transcription factor 1, erythroid differentiation factor)
- ADCYAP1 (adenylate cyclase activating polypeptide 1)
- GMPR (guanosine monophosphate reductase)
- RENBP (renin binding protein)
- LEO1 (LEO1 component of Paf1/RNA polymerase II complex)
- ALOX5AP (arachidonate 5-lipoxygenase activating protein)
- BMP2K (BMP2 inducible kinase)
- ALS2 (alsin Rho guanine nucleotide exchange factor ALS2)
- VWC2 (von Willebrand factor C domain containing 2)
- TSEN54 (tRNA splicing endonuclease subunit 54)
- GALNT6 (polypeptide N-acetylgalactosaminyltransferase 6)
- SRGN (serglycin)
- LMNB1 (lamin B1)
- RAB37 (RAB37, member RAS oncogene family)
- PRPS2 (phosphoribosyl pyrophosphate synthetase 2)
- TTN (titin)
- STRIP2 (striatin interacting protein 2)
- ENO3 (enolase 3)
- PTGS2 (prostaglandin-endoperoxide synthase 2)
- DUSP10 (dual specificity phosphatase 10)
- EMID1 (EMI domain containing 1)
- CACNA2D2 (calcium voltage-gated channel auxiliary subunit alpha2delta 2)
- TPM1 (tropomyosin 1)
- POPDC2 (popeye domain cAMP effector 2)
- ABCA3 (ATP binding cassette subfamily A member 3)
- HACD1 (3-hydroxyacyl-CoA dehydratase 1)
- GPR65 (G protein-coupled receptor 65)
- MMP11 (matrix metallopeptidase 11)
- TIAM2 (TIAM Rac1 associated GEF 2)
- SYNPO2L (synaptopodin 2 like)
- TNIK (TRAF2 and NCK interacting kinase)
- NREP (neuronal regeneration related protein)
- ACP5 (acid phosphatase 5, tartrate resistant)
- NEFH (neurofilament heavy chain)
- STARD4 (StAR related lipid transfer domain containing 4)
